Organism: Homo sapiens
Source: Harmonizome dataset PFOCR Pathway Figure Associations 2024
Set type: pathway
Association: protein-pathway associations extracted from figures in published literature
Measurement: association by literature curation

Genes (7):
- C4A (complement C4A (Chido/Rodgers blood group))
- C4B (complement C4B (Chido/Rodgers blood group))
- C7 (complement C7)
- CR1 (complement C3b/C4b receptor 1 (Knops blood group))
- CR2 (complement C3d receptor 2)
- CS (citrate synthase)
- MASP2 (MBL associated serine protease 2)

Set: PMC2656226__F9
Complement pathway altered in disease (Pathway Figure Optical Character Recognition, )
Study: PMC2656226
Link: https://pfocr.wikipathways.org/figures/PMC2656226__F9.html
